# tricarboxylic acid transmembrane transporter activity

Organism: Canis lupus familiaris
Source: Gene Ontology annotations
Aspect: molecular function
Evidence codes: IEA electronic annotation

Enables the transfer of tricarboxylic acids from one side of a membrane to the other. Tricarboxylic acid are organic acids with three COOH groups.

Genes annotated directly (2):
- SLC25A1 (solute carrier family 25 member 1): enables, IEA
- SLC13A5 (solute carrier family 13 member 5): enables, IEA

Further genes annotated to more specific terms (3):
SFXN5, SLC13A2, SLC13A3

Identifier: GO:0015142
Parent terms: is a carboxylic acid transmembrane transporter activity
Child terms with annotated genes: tricarboxylate secondary active transmembrane transporter activity (1); citrate transmembrane transporter activity (5)
